Organism: Mus musculus
Source: miEAA, NPInter mature

microRNAs (4):
mmu-miR-153-3p mmu-miR-23a-3p mmu-miR-23b-3p mmu-miR-6240

microRNA set: Tnrc6b
